Organism: Homo sapiens
Source: Gene Ontology annotations
Aspect: biological process
Evidence codes: IDA direct assay

Genes annotated directly (2):
- EGLN2 (egl-9 family hypoxia inducible factor 2): involved in, IDA PMID:12039559
- P4HB (prolyl 4-hydroxylase subunit beta): acts upstream of or within, IDA PMID:7753822

GO term: peptidyl-proline hydroxylation to 4-hydroxy-L-proline
The modification of peptidyl-proline to form 4-hydroxy-L-proline; catalyzed by procollagen-proline,2-oxoglutarate-4-dioxygenase.
Identifier: GO:0018401
Parent terms: is a modified amino acid metabolic process; is a peptidyl-proline hydroxylation; is a non-proteinogenic amino acid metabolic process
